Relations of Homo sapiens WDR6 in curated interaction databases, through Pathway Commons

WDR6 interacts with ABT1 (BioGRID) [PMID 33961781]; AFDN (BioGRID) [PMID 34079125]; AFG2B (BioGRID) [PMID 33961781]; ALDH3B1 (BioGRID) [PMID 33961781]; AMY1A (IntAct/BioGRID) [PMID 28514442, 33961781]; AMY1B (IntAct/BioGRID) [PMID 28514442, 33961781]; AMY1C (IntAct/BioGRID) [PMID 28514442, 33961781]; ANKRD55 (BioGRID) [PMID 31620119]; ARF6 (BioGRID) [PMID 34079125]; ARHGAP18 (BioGRID) [PMID 35271311]; ARHGAP20 (BioGRID) [PMID 32203420]; ARHGAP39 (BioGRID) [PMID 32203420]; ATG7 (BioGRID) [PMID 33961781, 35831314]; ATP5F1A (BioGRID) [PMID 35831314]; B2M (IntAct) [PMID 28169297]; B4GALT2 (BioGRID) [PMID 33961781]; BASP1 (BioGRID) [PMID 35831314]; BET1 (IntAct/BioGRID) [PMID 29568061]; BIRC3 (BioGRID) [PMID 30948266]; BRAF (BioGRID) [PMID 27034005]; BRCA1 (BioGRID) [PMID 22990118]; BRD7 (BioGRID) [PMID 30940648]; C11orf52 (BioGRID) [PMID 34079125]; C9orf78 (BioGRID) [PMID 35241646]; CAV1 (BioGRID) [PMID 34079125].
WDR6 interacts with CBX6 (BioGRID) [PMID 33961781]; CCNF (BioGRID) [PMID 36114006]; CDC25A (BioGRID) [PMID 28675297]; CDC25B (IntAct/BioGRID) [PMID 26496610]; CDC34 (BioGRID) [PMID 29564676]; CDC37 (IntAct/BioGRID) [PMID 26496610]; CDC42 (BioGRID) [PMID 31871319]; CDC42EP4 (BioGRID/HPRD) [PMID 16189514]; CDK11A (IntAct/BioGRID) [PMID 32707033]; CDK20 (BioGRID) [PMID 33961781]; CDRT15P3 (BioGRID) [PMID 33961781]; CFTR (IntAct) [PMID 36012204]; CIAO2A (BioGRID) [PMID 33961781]; CLK2 (IntAct/BioGRID) [PMID 32707033]; CLNS1A (BioGRID) [PMID 35271311]; CLUAP1 (BioGRID) [PMID 29615496]; COPS2 (BioGRID) [PMID 35831314]; COPS3 (BioGRID) [PMID 35831314]; COPS4 (BioGRID) [PMID 35831314]; COPS5 (IntAct/BioGRID) [PMID 18850735, 35831314]; COPS6 (BioGRID) [PMID 35831314]; COPS7B (BioGRID) [PMID 35831314]; COX14 (IntAct/BioGRID) [PMID 29568061]; CUL3 (IntAct/BioGRID) [PMID 21145461, 35563538]; CXADR (BioGRID) [PMID 34079125].
WDR6 interacts with DDR2 (IntAct/BioGRID) [PMID 35384245]; DDRGK1 (BioGRID) [PMID 32807901]; DHFR2 (BioGRID) [PMID 34079125]; DHRS4L2 (BioGRID) [PMID 33961781]; DIRAS3 (BioGRID) [PMID 34079125]; DMWD (IntAct/BioGRID) [PMID 28514442, 33961781]; DNAJA2 (BioGRID) [PMID 33957083, 33961781]; DNAJB5 (BioGRID) [PMID 33957083]; DNAJC5 (BioGRID) [PMID 33957083]; DNAJC5B (BioGRID) [PMID 33957083]; DNAJC7 (BioGRID) [PMID 33957083]; DOCK7 (BioGRID) [PMID 35831314]; DYNLL1 (BioGRID) [PMID 35831314]; DYRK1B (IntAct/BioGRID) [PMID 23602568]; EBAG9 (BioGRID) [PMID 34079125]; ECT2 (BioGRID) [PMID 31586073]; EDEM1 (BioGRID) [PMID 32423001]; EGFR (IntAct/BioGRID) [PMID 24797263, 25754235, 35384245]; EGLN3 (BioGRID) [PMID 26972000]; EMD (BioGRID) [PMID 23443559]; EPB41L2 (BioGRID) [PMID 35831314]; EPB41L4A (BioGRID) [PMID 34079125]; EPHA2 (IntAct/BioGRID) [PMID 35384245]; EPHA3 (IntAct/BioGRID) [PMID 35384245]; EPHA4 (IntAct/BioGRID) [PMID 35384245].
WDR6 interacts with EPHA5 (IntAct/BioGRID) [PMID 35384245]; EPHA7 (IntAct/BioGRID) [PMID 35384245]; EPHA8 (IntAct/BioGRID) [PMID 35384245]; EPHB6 (IntAct/BioGRID) [PMID 35384245]; ERBB2 (IntAct/BioGRID) [PMID 35384245]; ERGIC1 (BioGRID) [PMID 34079125]; FAF1 (BioGRID) [PMID 35831314]; FARP1 (BioGRID) [PMID 32203420]; FBXO7 (BioGRID) [PMID 27503909]; FGFR2 (IntAct/BioGRID) [PMID 35384245]; FGFR4 (IntAct/BioGRID) [PMID 35384245]; FKBP5 (BioGRID) [PMID 35271311]; FLOT1 (BioGRID) [PMID 34079125]; FOXD4L6 (BioGRID) [PMID 33961781]; FTSJ1 (IntAct/BioGRID) [PMID 26344197, 26496610, 33961781]; G2E3 (IntAct/BioGRID/HPRD) [PMID 16189514, 31515488]; GJA1 (BioGRID) [PMID 34079125]; GJD3 (BioGRID) [PMID 34079125]; GPS1 (BioGRID) [PMID 35831314]; GRB10 (IntAct/BioGRID) [PMID 31980649]; GRB2 (IntAct/BioGRID) [PMID 21706016, 35831314]; GRIP1 (IntAct/BioGRID) [PMID 32296183]; HASPIN (IntAct/BioGRID) [PMID 32707033]; HAX1 (BioGRID) [PMID 32877691]; HDAC1 (BioGRID) [PMID 34709266].
WDR6 interacts with HIPK4 (BioGRID) [PMID 23602568]; HNRNPH1 (BioGRID) [PMID 26760575]; HRAS (IntAct) [PMID 30194290]; HSP90AA1 (HPRD) [PMID 11912194]; HSP90AB1 (BioGRID) [PMID 35831314]; HSPA1A (HPRD) [PMID 11912194]; HSPA1B (HPRD) [PMID 11912194]; HSPA5 (BioGRID) [PMID 35831314]; HSPA6 (BioGRID) [PMID 35831314]; HSPA8 (IntAct/BioGRID) [PMID 29568061]; IGHA2 (IntAct) [PMID 28514442]; ILK (IntAct/BioGRID) [PMID 23455922]; INAVA (BioGRID) [PMID 33961781]; INKA1 (BioGRID) [PMID 33961781]; INSR (IntAct/BioGRID) [PMID 35384245]; IRS4 (IntAct/BioGRID/HPRD) [PMID 11912194, 25036637]; ITFG1 (BioGRID) [PMID 25437307]; JCHAIN (IntAct/BioGRID) [PMID 28514442, 33961781]; JMJD6 (BioGRID) [PMID 33684176]; KCNJ2 (IntAct) [PMID 32541000]; KCNK3 (IntAct) [PMID 36012204]; KDF1 (BioGRID) [PMID 32239614]; KDM1A (BioGRID) [PMID 34709266]; KDM6B (BioGRID) [PMID 30224337]; KIAA1549 (BioGRID) [PMID 27034005].
WDR6 interacts with KIF14 (BioGRID) [PMID 31586073]; KIF20A (BioGRID) [PMID 31586073]; KLHL14 (BioGRID) [PMID 33961781]; KMT2E (BioGRID) [PMID 26678539]; KRAS (IntAct/BioGRID) [PMID 30194290, 34079125]; KRT8 (BioGRID) [PMID 34079125]; LAMP1 (IntAct/BioGRID) [PMID 29568061, 34079125]; LAMP2 (BioGRID) [PMID 34079125]; LAMP3 (BioGRID) [PMID 34079125]; LAMTOR1 (BioGRID) [PMID 34079125]; LCK (BioGRID) [PMID 34079125]; LGALS9 (BioGRID) [PMID 31995728]; LIN28A (IntAct) [PMID 34816099]; LMAN1 (BioGRID) [PMID 34079125]; LOXL4 (BioGRID) [PMID 33961781]; LRRK2 (IntAct) [PMID 31046837]; LTK (IntAct/BioGRID) [PMID 35384245]; LYN (BioGRID) [PMID 34079125]; LZTS2 (BioGRID) [PMID 29395067]; MAP1LC3B (BioGRID) [PMID 33545068]; MAP2K2 (BioGRID) [PMID 33961781]; MAP2K7 (BioGRID) [PMID 19910486]; MAP3K9 (IntAct/BioGRID) [PMID 32707033]; MAP4K1 (IntAct/BioGRID) [PMID 32707033]; MAPK6 (IntAct/BioGRID) [PMID 26972000].
WDR6 interacts with MARCHF2 (BioGRID) [PMID 32614325]; MARCHF8 (BioGRID) [PMID 32614325]; MARCKS (BioGRID) [PMID 34079125]; MARK2 (IntAct/BioGRID) [PMID 32707033]; MEX3B (BioGRID) [PMID 29395067, 32460013]; MEX3C (IntAct/BioGRID) [PMID 22863774, 26471122]; MIB1 (BioGRID) [PMID 31462741]; MINK1 (IntAct/BioGRID) [PMID 32707033]; MOB2 (BioGRID) [PMID 37536630]; MTCH2 (BioGRID) [PMID 32877691]; MTMR4 (BioGRID) [PMID 28675297]; MYC (BioGRID) [PMID 29467282]; MYH9 (BioGRID) [PMID 35831314]; NBR1 (BioGRID) [PMID 33226137]; NCKIPSD (BioGRID) [PMID 35831314]; NFKB1 (BioGRID) [PMID 27609421]; NOTCH1 (IntAct/BioGRID) [PMID 23022380]; NRAS (IntAct/BioGRID) [PMID 30194290]; NSUN5P1 (BioGRID) [PMID 33961781]; NSUN5P2 (BioGRID) [PMID 33961781]; NTRK1 (IntAct/BioGRID) [PMID 25921289, 35384245]; NTRK2 (IntAct/BioGRID) [PMID 35384245]; NTRK3 (IntAct/BioGRID) [PMID 35384245]; NUAK1 (IntAct/BioGRID) [PMID 32707033]; NUAK2 (IntAct/BioGRID) [PMID 32707033].
WDR6 interacts with OCLN (BioGRID) [PMID 34079125]; OXSR1 (BioGRID) [PMID 31614064]; PANK2 (BioGRID) [PMID 33961781]; PAPSS2 (IntAct/BioGRID) [PMID 28514442, 33961781]; PARD3 (BioGRID) [PMID 34079125]; PHB1 (BioGRID) [PMID 27025967]; PHF21A (BioGRID) [PMID 34709266]; PIK3R1 (IntAct/BioGRID) [PMID 32203420, 35271311]; PIK3R2 (IntAct/BioGRID) [PMID 28169297, 35271311]; PKHD1 (BioGRID) [PMID 34079125]; PKN3 (IntAct/BioGRID) [PMID 32707033]; PLCG1 (BioGRID) [PMID 35831314]; PLEKHA4 (BioGRID) [PMID 31091453]; POLA1 (BioGRID) [PMID 35831314]; PPIB (BioGRID) [PMID 28514442, 33961781]; PPIP5K2 (BioGRID) [PMID 22939629]; PPM1M (BioGRID) [PMID 33961781]; PRKN (BioGRID) [PMID 35256949]; PSMC1 (BioGRID) [PMID 35831314]; PSMD12 (BioGRID) [PMID 35831314]; PSPC1 (BioGRID) [PMID 35271311]; PTPDC1 (BioGRID) [PMID 28675297]; PTPN11 (IntAct) [PMID 35384245]; PTPN3 (IntAct/BioGRID) [PMID 25416956, 32296183]; RAB11A (BioGRID) [PMID 34079125].
WDR6 interacts with RAB2A (BioGRID) [PMID 34079125]; RAB35 (BioGRID) [PMID 34079125]; RAB5A (BioGRID) [PMID 34079125]; RAB5C (BioGRID) [PMID 34079125]; RAB7A (BioGRID) [PMID 34432599]; RAB9A (BioGRID) [PMID 34079125]; RAC1 (BioGRID) [PMID 31871319]; RAC2 (BioGRID) [PMID 31871319]; RAC3 (BioGRID) [PMID 31871319]; RAF1 (IntAct/BioGRID) [PMID 32707033, 36244648]; RC3H2 (BioGRID) [PMID 30209976]; RCOR1 (BioGRID) [PMID 34709266]; RECQL4 (BioGRID) [PMID 29229926]; RHOA (BioGRID) [PMID 31871319]; RHOB (BioGRID) [PMID 31871319, 34079125]; RHOC (BioGRID) [PMID 31871319]; RHOD (BioGRID) [PMID 31871319]; RHOF (BioGRID) [PMID 31871319]; RHOG (BioGRID) [PMID 31871319]; RHOH (BioGRID) [PMID 31871319]; RHOJ (BioGRID) [PMID 31871319]; RHOQ (BioGRID) [PMID 31871319]; RHOU (BioGRID) [PMID 31871319]; RHOV (BioGRID) [PMID 31871319]; RIPK4 (IntAct/BioGRID) [PMID 26972000].
WDR6 interacts with RMC1 (IntAct/BioGRID) [PMID 33144569]; RND1 (BioGRID) [PMID 31871319]; RND2 (BioGRID) [PMID 31871319]; RND3 (BioGRID) [PMID 31871319]; RNF128 (BioGRID) [PMID 32614325]; RNF2 (IntAct/BioGRID) [PMID 26496610]; RNF43 (BioGRID) [PMID 35676246]; ROR2 (IntAct/BioGRID) [PMID 35384245]; RPL10 (IntAct/BioGRID) [PMID 26496610]; RPS16 (BioGRID) [PMID 35271311]; RPS6KA2 (BioGRID) [PMID 31678930]; SAMM50 (BioGRID) [PMID 32877691]; SF3B3 (BioGRID) [PMID 33961781]; SIRT6 (BioGRID) [PMID 34244565]; SIRT7 (BioGRID) [PMID 22586326]; SMURF1 (BioGRID) [PMID 34662580]; SNAI1 (BioGRID) [PMID 29331416]; SOHLH1 (BioGRID) [PMID 33961781]; SSB (BioGRID) [PMID 35271311]; STAU1 (BioGRID) [PMID 30948266, 36232890]; STK11 (IntAct/BioGRID) [PMID 17216128]; STK35 (BioGRID) [PMID 33961781]; STK39 (BioGRID) [PMID 31614064]; STX4 (BioGRID) [PMID 34079125]; STX7 (BioGRID) [PMID 34079125].
WDR6 interacts with STYK1 (IntAct/BioGRID) [PMID 35384245]; SUN2 (IntAct/BioGRID) [PMID 30833792]; TFCP2 (BioGRID) [PMID 31501420]; TGFBR2 (BioGRID) [PMID 28443643]; TGOLN2 (IntAct/BioGRID) [PMID 29568061]; TIA1 (BioGRID) [PMID 19910486]; TMEM17 (IntAct/BioGRID) [PMID 26638075]; TMEM216 (IntAct/BioGRID) [PMID 26638075]; TNIP2 (BioGRID) [PMID 27609421]; TNS2 (BioGRID) [PMID 28675297]; TPTE (IntAct/BioGRID) [PMID 28330616]; TRIM25 (IntAct/BioGRID) [PMID 22810585, 28169297, 29117863]; TRIM66 (BioGRID) [PMID 31753913]; TRIM67 (BioGRID) [PMID 36215168]; TSC22D4 (BioGRID) [PMID 33961781]; TUBA1A (IntAct) [PMID 27291054]; TUBB3 (IntAct) [PMID 27291054]; UFL1 (BioGRID) [PMID 32807901]; ULK2 (IntAct) [PMID 20562859]; USP11 (BioGRID) [PMID 33567341]; UTRN (BioGRID) [PMID 35831314]; UVRAG (IntAct) [PMID 20562859]; WASF2 (BioGRID) [PMID 35831314]; WDR5B (BioGRID) [PMID 33961781]; WWP2 (BioGRID) [PMID 31048545].
WDR6 interacts with YAP1 (BioGRID) [PMID 31501420]; YWHAB (HPRD) [PMID 11912194]; YWHAE (HPRD) [PMID 11912194]; YWHAZ (HPRD) [PMID 11912194]; ZFP36 (BioGRID) [PMID 29395067]; ZFPL1 (BioGRID) [PMID 34079125]; ZNF574 (BioGRID) [PMID 33961781]; ZRANB1 (BioGRID) [PMID 35944360].